Transcription factor: TIGD3 (tigger transposable element derived 3)
Species: Homo sapiens
Database: ChEA3, Enrichr query co-occurrence library
Content: the 300 genes that most often appear with the factor in gene lists submitted for enrichment analysis

Co-occurring genes (299):
EGR1, AURKB, FOS, PTP4A3, ADM, HES6, BHLHE40, NCOA3, NEURL1, TINAGL1, TXNIP, RGS2, HOOK1, HOOK2, DUSP12, FZD9, MLF2, LRIG1, CACNA1A, FANCA, ATF3, CXCL10, SLC16A3, FOSB, HHAT,
CHD6, CELSR1, ABCB1, LONP1, DUSP6, GDF15, EFNA2, DDIT4, TGFBR3, E2F8, CDKN1A, MMP9, SMIM29, DPYSL2, SOCS2, GADD45B, VSIG2, SGK1, ADAMTS1, RASD1, DDR2, SGK3, IER5L, DUSP5, CDC42EP2,
PXDN, CDT1, ASF1B, H1-2, IRS2, CXXC1, E2F2, NPPC, CDKN2C, LGALS12, CDK5R1, BTG2, ZFP36, IGSF9, DGAT2, JUNB, NOL3, GADD45G, UHRF1, LMNB1, POLR2D, CDC7, E2F7, RRM2, TRIB3,
CLSPN, ZBTB16, CCNE2, CHEK2, DLEC1, MYBL1, MARCKSL1, KIT, CDC6, SBK1, PSRC1, CHST11, EGR2, NPTX2, PKN1, NNAT, EGLN3, RTKN2, MRPL36, PLPPR3, CXCR4, GADD45A, GPX3, TESC, PLPP3,
H2AX, SOAT2, PTGS2, HECA, PLK1, BIRC5, BIK, GATD3, ITPKA, CHTF18, FAM222A, NR4A1, CDC20, DUSP4, SOX11, ISG15, ANGPTL4, NRARP, MDK, MKI67, TRAF3, FADS1, STMN1, PDK4, NUAK2,
ID1, PKMYT1, MEX3A, COL1A1, RMI2, PACSIN1, VCAN, NELL2, SKA1, OSER1, NFIL3, GCH1, CDCA8, ACSL1, HAS3, GPRIN1, EGR3, CHAF1B, CCNF, ID3, ADAM8, SLC16A6, KIF11, ABTB3, RHBDL3,
CDCA5, CCNE1, PIM3, CCNA2, JUN, TOP2A, FAM43A, NAPSA, IRF7, TK1, MEST, RND1, POPDC1, UNC5B, CKB, ADORA2A, CCN1, ANXA3, SMPD3, CSTB, ABCD2, BAIAP3, ARNT2, POLR1G, PGF,
PCDH17, PFKFB3, KLF4, CADPS2, KLF2, MAFF, RACGAP1, KREMEN2, LOXL2, PENK, CDKN1C, IER3, KIF26B, RBP7, MCM7, MMP25, POLA2, PIMREG, TNFRSF12A, PITX1, NUF2, LRRN3, PDPK1, SLCO4A1, RASGRP2,
SYT13, JAKMIP1, MTHFD2, UBE2S, NDC80, UBE2C, MELTF, PLAUR, HMOX1, PBK, BCL6, RAMP1, TENT5C, ATOH8, CDK1, PGAP3, RSAD2, FKBP5, CNTN1, RECQL4, PIP5K1B, HELLS, E2F1, CIT, IER2,
ZSWIM6, CDH2, TRPM2, ID4, ESCO2, NEAT1, RCOR2, MRTFA, PHACTR1, EDNRB, EPCAM, GPRC5A, SOCS3, EFNB2, HMGB2, ENPP2, ARL4C, MME, NR4A2, GINS1, CGN, FGFR3, SHCBP1, POLE2, KLF6,
ESPL1, CENPF, CACHD1, CXCL3, PRC1, SEMA7A, CTDSP2, MYBL2, WNT7B, G0S2, ADH7, FSCN1, BRCA2, MCF2L, SLC16A10, CKS2, REM2, MATN2, ATAD2, COLEC11, POLR1B, SLPI, PSMA7, LHFPL3, TACC3,
TUBB3, UPP1, CRIP2, H4C8, CEP55, LIFR, FMO4, SPC24, PRKAR2B, NFKBIA, TRIB1, DLL1, DTL, LHX2, CDCA7, TRIM59, SPAG5, PPM1E, FBXL16, LFNG, LAMB3, LMO2, CRYBG2, RHOU
